microRNA set: mmu04210 Apoptosis
Species: Mus musculus
Database: miEAA, miRWalk Pathways mature

microRNAs (49):
mmu-miR-15a-5p mmu-miR-140-5p mmu-miR-21a-5p mmu-miR-16-5p mmu-miR-134-5p mmu-miR-709 mmu-miR-9-5p mmu-miR-26a-5p mmu-miR-181a-1-3p mmu-miR-34c-5p mmu-miR-136-5p mmu-miR-451a mmu-miR-541-5p mmu-miR-195a-5p mmu-let-7b-5p mmu-miR-124-3p mmu-mir-483 mmu-miR-497a-5p mmu-miR-23a-3p mmu-miR-324-3p mmu-miR-190a-5p mmu-miR-101a-3p mmu-miR-297a-5p mmu-miR-362-5p mmu-miR-135b-5p
mmu-miR-19b-3p mmu-miR-17-5p mmu-miR-340-5p mmu-miR-30e-5p mmu-miR-34a-5p mmu-miR-181b-5p mmu-miR-24-3p mmu-miR-146a-5p mmu-miR-223-3p mmu-miR-298-5p mmu-miR-425-5p mmu-miR-181a-5p mmu-miR-149-5p mmu-miR-351-5p mmu-miR-503-5p mmu-miR-133a-3p mmu-miR-210-3p mmu-mir-29a mmu-miR-126a-3p mmu-miR-155-5p mmu-miR-122-5p mmu-miR-125b-5p mmu-miR-449a-5p mmu-miR-7b-5p
